abnormal transforming growth factor beta level
Mus musculus (genes given as human orthologs), Harmonizome dataset MPO Gene-Phenotype Associations

abnormal concentration of a paracrine growth factor that has a potential role in embryonic development, cellular differentiation, hormone secretion, and immune function (Mammalian Phenotype Ontology, MP_0008836)

Link: http://www.informatics.jax.org/searches/Phat.cgi?id=MP:0008836
Set type: phenotype
Association: gene-phenotype associations from phenotyping studies of knockout mice
Measurement: association by various assays depending on phenotype

Genes (9):
- ABCB4 (ATP binding cassette subfamily B member 4)
- ADAM17 (ADAM metallopeptidase domain 17)
- CD44 (CD44 molecule (IN blood group))
- DMD (dystrophin)
- DTX1 (deltex E3 ubiquitin ligase 1)
- IL1R1 (interleukin 1 receptor type 1)
- IL4R (interleukin 4 receptor)
- ITGB3 (integrin subunit beta 3)
- SLPI (secretory leukocyte peptidase inhibitor)
